GO term: RNA 2'-phosphatase activity
Species: Rattus norvegicus
Database: Gene Ontology annotations
Description: Catalysis of the reaction: H2O + a 3'-end 2'-phospho-ribonucleotide-RNA = a 3'-end ribonucleotide-RNA + phosphate.
Identifier: GO:0160273
Synonyms: Ribonucleic acid 2'-phosphatase activity; RNA 2'-Pase activity
Parent terms: is a phosphatase activity; is a catalytic activity, acting on RNA
Aspect: molecular function
Evidence codes: IEA electronic annotation; ISO sequence orthology

Genes annotated directly (1):
- Angel2 (angel homolog 2): enables, IEA; ISO
